# GOBP_NEGATIVE_REGULATION_OF_SECONDARY_METABOLITE_BIOSYNTHETIC_PROCESS

Organism: Mus musculus
Source: MSigDB 2026.2.Mm, GO biological process

negative regulation of secondary metabolite biosynthetic process

Members (6):
- a (nonagouti)
- Mfsd12 (major facilitator superfamily domain containing 12)
- Opn3 (opsin 3)
- Rapgef2 (Rap guanine nucleotide exchange factor (GEF) 2)
- Slc24a5 (solute carrier family 24, member 5)
- Wnt5a (WNT family member 5A)

Exact source: GO:1900377
